CBLIF (Homo sapiens): relations recorded in curated interaction databases

CBLIF interacts with ATP4A (BioGRID) [PMID 17255364]; CBL (BioGRID) [PMID 11788601]; CUBN (IntAct/DIP/BioGRID/HPRD) [PMID 9572993, 20237569]; FBXO2 (IntAct/BioGRID) [PMID 28514442, 33961781]; FFAR2 (IntAct/BioGRID) [PMID 32296183]; GALNT5 (IntAct/BioGRID) [PMID 28514442, 33961781]; HSPA8 (IntAct/BioGRID) [PMID 30021884]; SLC13A4 (IntAct/BioGRID) [PMID 32296183]; SLC22A23 (IntAct/BioGRID) [PMID 32296183]; SLC5A9 (BioGRID) [PMID 33961781]; SLC7A1 (IntAct/BioGRID) [PMID 32296183]; SLC7A14 (IntAct/BioGRID) [PMID 32296183]; SPAST (BioGRID) [PMID 33961781]; TMEM237 (IntAct/BioGRID) [PMID 32296183]; ZNF354C (BioGRID) [PMID 33961781].
CBLIF is in a complex with CUBN (CORUM) [PMID 14576052].